Organism: Homo sapiens
Source: SMPDB, Enrichment Map gene sets

Genes (3):
GAPDH GPD1 GPD2

Pathway: Glycerol Phosphate Shuttle
Identifier: SMP0000124
